Organism: Drosophila melanogaster
Source: Alliance of Genome Resources curated wild-type expression

Genes expressed here (1):
- krz (kurtz): (embryonic stage 17, RNA in situ) PMID:10880488

Structure: cirri
Cuticular specialization consisting of rows of serrations found at the anterior tip of the larva.
Identifier: FBbt:00002683
Synonyms: maxillary cirri
Parent terms: is a cuticular specialization; part of larval maxillary segment
